KMS12BM
Homo sapiens, Harmonizome dataset CCLE Cell Line Gene Mutation Profiles

cell line derived from haematopoietic_and_lymphoid_tissue (Cancer Cell Line Encyclopedia)

Set type: cell line
Association: gene-cell line associations by mutation of gene in cell line
Measurement: gene mutation by hybrid capture sequencing

Genes (121):
- AAK1 (AP2 associated kinase 1)
- ADAM28 (ADAM metallopeptidase domain 28)
- ADAMTS18 (ADAM metallopeptidase with thrombospondin type 1 motif 18)
- ADCK1 (aarF domain containing kinase 1)
- AKAP12 (A-kinase anchoring protein 12)
- AKAP6 (A-kinase anchoring protein 6)
- AKAP9 (A-kinase anchoring protein 9)
- ASPH (aspartate beta-hydroxylase)
- ATP10A (ATPase phospholipid transporting 10A (putative))
- ATP11A (ATPase phospholipid transporting 11A)
- AURKC (aurora kinase C)
- BCL2A1 (BCL2 related protein A1)
- BLM (BLM RecQ like helicase)
- BRD3 (bromodomain containing 3)
- BTG1 (BTG anti-proliferation factor 1)
- CD40 (CD40 molecule)
- CDK13 (cyclin dependent kinase 13)
- CDKN2C (cyclin dependent kinase inhibitor 2C)
- CEP43 (centrosomal protein 43)
- CHRNA5 (cholinergic receptor nicotinic alpha 5 subunit)
- CLTCL1 (clathrin heavy chain like 1)
- CNTRL (centriolin)
- COL1A1 (collagen type I alpha 1 chain)
- COQ8A (coenzyme Q8A)
- CSMD3 (CUB and Sushi multiple domains 3)
- CTBP2 (C-terminal binding protein 2)
- CYP1B1 (cytochrome P450 family 1 subfamily B member 1)
- DAPK1 (death associated protein kinase 1)
- DDR2 (discoidin domain receptor tyrosine kinase 2)
- DDX10 (DEAD-box helicase 10)
- DGKB (diacylglycerol kinase beta)
- DLC1 (DLC1 Rho GTPase activating protein)
- DNAH8 (dynein axonemal heavy chain 8)
- DOCK3 (dedicator of cytokinesis 3)
- DST (dystonin)
- ELK1 (ETS transcription factor ELK1)
- EPHA3 (EPH receptor A3)
- EPHA6 (EPH receptor A6)
- EPS15 (epidermal growth factor receptor pathway substrate 15)
- ERCC4 (ERCC excision repair 4, endonuclease catalytic subunit)
- ETV1 (ETS variant transcription factor 1)
- FGFR3 (fibroblast growth factor receptor 3)
- FN1 (fibronectin 1)
- GRIA3 (glutamate ionotropic receptor AMPA type subunit 3)
- GRIN2A (glutamate ionotropic receptor NMDA type subunit 2A)
- HDAC2 (histone deacetylase 2)
- HIF1A (hypoxia inducible factor 1 subunit alpha)
- HNF1A (HNF1 homeobox A)
- ILK (integrin linked kinase)
- ING1 (inhibitor of growth family member 1)
- ITPR1 (inositol 1,4,5-trisphosphate receptor type 1)
- ITPR2 (inositol 1,4,5-trisphosphate receptor type 2)
- KDM5A (lysine demethylase 5A)
- KLK7 (kallikrein related peptidase 7)
- LATS1 (large tumor suppressor kinase 1)
- LATS2 (large tumor suppressor kinase 2)
- LMNA (lamin A/C)
- LYN (LYN proto-oncogene, Src family tyrosine kinase)
- MAML2 (mastermind like transcriptional coactivator 2)
- MAML3 (mastermind like transcriptional coactivator 3)
- MAP2K1 (mitogen-activated protein kinase kinase 1)
- MAP2K5 (mitogen-activated protein kinase kinase 5)
- MAP3K14 (mitogen-activated protein kinase kinase kinase 14)
- MAST2 (microtubule associated serine/threonine kinase 2)
- MAX (MYC associated transcriptional regulator X)
- MCM3AP-AS1 (MCM3AP antisense RNA 1)
- MECOM (MDS1 and EVI1 complex locus)
- MTCL1 (microtubule crosslinking factor 1)
- MTOR (mechanistic target of rapamycin kinase)
- NAV3 (neuron navigator 3)
- NCAM1 (neural cell adhesion molecule 1)
- NEK3 (NIMA related kinase 3)
- NFIA (nuclear factor I A)
- NPR1 (natriuretic peptide receptor 1)
- NR1H2 (nuclear receptor subfamily 1 group H member 2)
- NUAK1 (NUAK family kinase 1)
- NUP133 (nucleoporin 133)
- NYNRIN (NYN domain and retroviral integrase containing)
- OMD (osteomodulin)
- PAX3 (paired box 3)
- PAXIP1 (PAX interacting protein 1)
- PCM1 (pericentriolar material 1)
- PDE4DIP (phosphodiesterase 4D interacting protein)
- PDGFRA (platelet derived growth factor receptor alpha)
- PDK1 (pyruvate dehydrogenase kinase 1)
- PGGT1B (protein geranylgeranyltransferase type I subunit beta)
- PGR (progesterone receptor)
- PIK3C2A (phosphatidylinositol-4-phosphate 3-kinase catalytic subunit type 2 alpha)
- PKDCC (protein kinase domain containing, cytoplasmic)
- PLAG1 (PLAG1 zinc finger)
- PMS1 (PMS1 homolog 1, mismatch repair system component)
- PRKAA2 (protein kinase AMP-activated catalytic subunit alpha 2)
- PRKACB (protein kinase cAMP-activated catalytic subunit beta)
- PRKCH (protein kinase C eta)
- PRKDC (protein kinase, DNA-activated, catalytic subunit)
- RAD51 (RAD51 recombinase)
- RBPJ (recombination signal binding protein for immunoglobulin kappa J region)
- RECQL4 (RecQ like helicase 4)
- RGS22 (regulator of G protein signaling 22)
- ROBO2 (roundabout guidance receptor 2)
- RPS6KA5 (ribosomal protein S6 kinase A5)
- SDHC (succinate dehydrogenase complex subunit C)
- SOX2 (SRY-box transcription factor 2)
- STK31 (serine/threonine kinase 31)
- STRADA (STE20 related adaptor alpha)
- TAF15 (TATA-box binding protein associated factor 15)
- TAOK3 (TAO kinase 3)
- TBK1 (TANK binding kinase 1)
- THBS3 (thrombospondin 3)
- TMEM123 (transmembrane protein 123)
- TNNI3K (TNNI3 interacting kinase)
- TOP2A (DNA topoisomerase II alpha)
- TP63 (tumor protein p63)
- TRIP11 (thyroid hormone receptor interactor 11)
- TRPM7 (transient receptor potential cation channel subfamily M member 7)
- TRPM8 (transient receptor potential cation channel subfamily M member 8)
- TRPS1 (transcriptional repressor GATA binding 1)
- TTN (titin)
- ULK1 (unc-51 like autophagy activating kinase 1)
- VEGFC (vascular endothelial growth factor C)
- XPA (XPA, DNA damage recognition and repair factor)
